Relations of Saccharomyces cerevisiae HMG1 in curated interaction databases, through Pathway Commons

HMG1 interacts with ADH1 (IntAct) [PMID 16429126]; AFG3 (IntAct) [PMID 16429126]; HMG2 (IntAct/BioGRID) [PMID 16429126, 18467557]; NSG1 (BioGRID) [PMID 16093310]; OLA1 (IntAct) [PMID 16429126]; PHB2 (IntAct) [PMID 16429126]; RAD51 (IntAct/BioGRID) [PMID 16429126]; RPL27A (IntAct/BioGRID) [PMID 16429126]; RPN1 (IntAct) [PMID 16429126]; SSA2 (IntAct) [PMID 16429126]; WBP1 (IntAct/BioGRID) [PMID 16093310].